Prolactinoma
Homo sapiens, Enrichr library DisGeNET

Set type: genes associated with a disease
Resource: https://www.disgenet.org

Genes (90):
CDH23, SSTR1, SSTR2, NTRK1, MEN1, HTN3, PCNA, LRPPRC, MIR136, ANKK1, BRD2, LRP2, FGF4, SNAP25, CDKN2B, LIFR, CHGA, KLK1, BMP4, CCND1, MYC, PRB3, ARRB2, PRLR, PPARG,
SKP2, NGF, SLC20A1, MGMT, FOS, NCAM1, TGFB3, NMB, GNAS, APCS, STAT5A, IL6, FGF2, ERBB4, PTTG1, MSH6, PRDM2, NPY, CEBPD, POMC, GH1, CDKN1A, ERBB2, ESR1, HMGA2,
TSC1, TH, GAPDH, AIP, EGFR, BCL2L11, GHRHR, IL6ST, CDKN1B, ERBB3, GPR101, CDH1, FLNA, DRD2, MKI67, GNE, NPY5R, TP53, E2F1, TGFB1, TYRP1, HSD17B7, CDKN2C, SST, SSTR5,
CXCR4, MIB1, STAT5B, LGALS3, VEGFA, SULT2A1, POU1F1, CIB1, LIF, GSTM1, PITX2, NGFR, TRHR, NRG1, PRL
